Organism: Gallus gallus
Source: Gene Ontology annotations
Aspect: biological process
Evidence codes: IEA electronic annotation; ISS sequence or structural similarity

Genes annotated directly (3):
- KCNK16 (potassium two pore domain channel subfamily K member 16): involved in, IEA
- PASK (PAS domain containing serine/threonine kinase): involved in, IEA
- IL6 (interleukin 6): involved in, ISS

Further genes annotated to more specific terms (2):
FFAR4 SRRM3

GO term: regulation of glucagon secretion
Any process that modulates the frequency, rate or extent of the regulated release of glucagon.
Identifier: GO:0070092
Parent terms: is a regulation of peptide hormone secretion
Regulates: regulates glucagon secretion
Child terms with annotated genes: negative regulation of glucagon secretion (1); positive regulation of glucagon secretion (1)
